GO term: gastrin receptor activity
Species: Xenopus laevis
Database: Gene Ontology annotations
Description: Combining with gastrin and transmitting the signal across the membrane by activating an associated G-protein to initiate a change in cell activity.
Identifier: GO:0015054
Parent terms: is a G protein-coupled peptide receptor activity
Aspect: molecular function
Evidence codes: IEA electronic annotation

Genes annotated directly (3):
- cckbr.S (CCKBR cholecystokinin B receptor S homeolog): enables, IEA
- cckar.L (1.L): enables, IEA
- cckar.S (cholecystokinin A receptor S homeolog): enables, IEA
